Epithelioid hemangioendothelioma
Homo sapiens, DisGeNET, all sources

UMLS: C0206732
Class: Neoplastic Process

Score 0.3 or more (5):
TFE3, CAMTA1, WWTR1, YAP1, IFNA2

Score below 0.1, mostly text-mined (31):
- CD34 (CD34 molecule)
- FOSB (FosB proto-oncogene, AP-1 transcription factor subunit)
- VEGFA (vascular endothelial growth factor A)
- ERG (ETS transcription factor ERG)
- MYC (MYC proto-oncogene, bHLH transcription factor)
- PECAM1 (platelet and endothelial cell adhesion molecule 1)
- PGF (placental growth factor)
- ALK (ALK receptor tyrosine kinase)
- CAV1 (caveolin 1)
- CLDN4 (claudin 4)
- ETV4 (ETS variant transcription factor 4)
- EWSR1 (EWS RNA binding protein 1)
- FLI1 (Fli-1 proto-oncogene, ETS transcription factor)
- FLII (FLII actin remodeling protein)
- FLT3 (fms related receptor tyrosine kinase 3)
- FLT4 (fms related receptor tyrosine kinase 4)
- NR6A1 (nuclear receptor subfamily 6 group A member 1)
- KDR (kinase insert domain receptor)
- KIT (KIT proto-oncogene, receptor tyrosine kinase)
- MDM2 (MDM2 proto-oncogene)
- PHF1 (PHD finger protein 1)
- PTPN11 (protein tyrosine phosphatase non-receptor type 11)
- ROS1 (ROS proto-oncogene 1, receptor tyrosine kinase)
- SLC2A1 (solute carrier family 2 member 1)
- SMARCB1 (SWI/SNF related BAF chromatin remodeling complex subunit B1)
- SMO (smoothened, frizzled class receptor)
- SST (somatostatin)
- TP53 (tumor protein p53)
- CIC (capicua transcriptional repressor)
- SMUG1 (single-strand-selective monofunctional uracil-DNA glycosylase 1)
- INTU (inturned planar cell polarity protein)
